# glycerol-3-phosphate dehydrogenase (NAD+) activity

Organism: Schizosaccharomyces pombe
Source: Gene Ontology annotations
Aspect: molecular function
Evidence codes: IEA electronic annotation; IMP mutant phenotype

Catalysis of the reaction: NAD+ + sn-glycerol 3-phosphate = dihydroxyacetone phosphate + H+ + NADH.

Genes annotated directly (2):
- gpd2 (glycerol-3-phosphate dehydrogenase Gpd2): enables, IEA
- gpd1 (glycerol-3-phosphate dehydrogenase Gpd1): enables, IMP (happens during cellular response to osmotic stress; part of glycerol biosynthetic process) PMID:8825100; IEA

Identifier: GO:0141152
Synonyms: alpha-glycerol phosphate dehydrogenase (NAD) activity; alpha-glycerophosphate dehydrogenase (NAD) activity; glycerol phosphate dehydrogenase (NAD) activity; glycerol-3-phosphate dehydrogenase (NAD) activity; glycerol-3-phosphate dehydrogenase [NAD+] activity; glycerophosphate dehydrogenase (NAD) activity
Parent terms: is a glycerol-3-phosphate dehydrogenase [NAD(P)+] activity
